cyclin L-CDK11 complex
Sus scrofa, Gene Ontology annotations

A protein complex consisting of cyclin L and cyclin-dependent kinase 11 (CDK11). Cyclins are characterized by periodicity in protein abundance throughout the cell cycle. Cyclin-dependent kinases represent a family of serine/threonine protein kinases that become active upon binding to a cyclin regulatory partner.

Identifier: GO:0180038
Synonyms: Cdk11-Cyclin L complex
Parent terms: is a cyclin-dependent protein kinase holoenzyme complex
Aspect: cellular component
Evidence codes: IEA electronic annotation

Genes annotated directly (2):
- CCNL2 (cyclin L2): part of, IEA
- CCNL1 (cyclin L1): part of, IEA
